Pathway: Pentose Phosphate Pathway
Species: Mus musculus
Database: PathWhiz, Enrichment Map gene sets
Identifier: PW088490
Note: members projected from human orthologs

Genes (12):
- Dera (deoxyribose-phosphate aldolase)
- Fbp1 (fructose bisphosphatase 1)
- G6pdx (glucose-6-phosphate dehydrogenase X-linked)
- Gpi1 (glucose-6-phosphate isomerase 1)
- Pfkp (phosphofructokinase, platelet)
- Pgm1 (phosphoglucomutase 1)
- Prps1 (phosphoribosyl pyrophosphate synthetase 1)
- Rbks (ribokinase)
- Rpe (ribulose-5-phosphate-3-epimerase)
- Rpia (ribose 5-phosphate isomerase A)
- Taldo1 (transaldolase 1)
- Tktl2 (transketolase-like 2)
